# intracellular magnesium ion homeostasis

Organism: Mus musculus
Source: Gene Ontology annotations
Aspect: biological process
Evidence codes: IEA electronic annotation; IGI genetic interaction; IMP mutant phenotype; ISO sequence orthology

A homeostatic process involved in the maintenance of a steady state level of magnesium ions within a cell.

Genes annotated directly (6):
- Edn3 (endothelin 3): acts upstream of or within, IGI with Xk (occurs in erythrocyte) PMID:23122227; IGI with Kel (occurs in erythrocyte) PMID:23122227
- Kel (Kell metallo-endopeptidase): acts upstream of or within, IGI with Xk PMID:23122227; IGI with Edn3 PMID:23122227
- Slc41a1 (solute carrier family 41, member 1): involved in, IEA; ISO
- Tmem94 (transmembrane protein 94): involved in, IMP PMID:38513662
- Trpm7 (transient receptor potential cation channel, subfamily M, member 7): involved in, IMP PMID:21045827; ISO
- Xk (X-linked Kx blood group antigen, Kell and VPS13A binding protein): acts upstream of or within, IGI with Kel (occurs in erythrocyte) PMID:23122227; IGI with Edn3 (occurs in erythrocyte) PMID:23122227

Identifier: GO:0010961
Synonyms: cellular magnesium ion homeostasis
Parent terms: is a magnesium ion homeostasis; is a intracellular monoatomic cation homeostasis
